Organism: Caenorhabditis elegans
Source: Gene Ontology annotations
Aspect: biological process
Evidence codes: IBA biological aspect of ancestor; TAS traceable author statement

Genes annotated directly (3):
- R11D1.1 (WD_REPEATS_REGION domain-containing protein): involved in, IBA
- adpr-1 (WD and tetratricopeptide repeats protein 1;WD_REPEATS_REGION domain-containing protein): involved in, IBA
- kin-29 (Serine/threonine-protein kinase kin-29): involved in, TAS PMID:11832225

GO term: negative regulation of fatty acid biosynthetic process
Any process that stops, prevents, or reduces the frequency, rate or extent of the chemical reactions and pathways resulting in the formation of fatty acids.
Identifier: GO:0045717
Synonyms: down regulation of fatty acid biosynthetic process; down-regulation of fatty acid biosynthetic process; downregulation of fatty acid biosynthetic process; negative regulation of fatty acid anabolism; negative regulation of fatty acid biosynthesis; negative regulation of fatty acid formation
Parent terms: is a regulation of fatty acid biosynthetic process; is a negative regulation of fatty acid metabolic process; is a negative regulation of lipid biosynthetic process
Regulates: negatively regulates fatty acid biosynthetic process
